Zfp786 (zinc finger protein 786)
Mus musculus, DoRothEA, low-confidence levels D and E

Confidence scale: A (highest, curated) to E (lowest, predicted from motifs or co-expression)

Confidence E, positive mode of regulation (248):
Ttc5, Dnaaf2, Wrnip1, Nle1, Gemin6, Zc3hc1, Dolpp1, Zfp319, Spsb2, Riox1, Ehmt2, Alkbh4, Mto1, Commd5, Ttc9c, Slc12a9, Wdr5, Mettl13, Gdpgp1, Ado, Ubtf, Fbxl6, Mrps11, Nme6, Scap,
Hyls1, Alg12, Amer1, Klhl12, Alg1, Rae1, Stk25, Zfp668, Rbbp5, Trim65, Leo1, Trim32, Utp25, Ctr9, Jrk, Men1, St3gal2, Trappc14, Mtg2, Tfap4, B3galt6, C87436, Apba3, Cad, Zfp324,
Tigd5, Ankrd16, Hddc3, Llgl1, Hgh1, Zfp691, Sh3bp5l, Mrm2, Armc7, Lcmt2, Tarbp2, Zfp526, Ercc4, Ccdc142, Zfp322a, Vma12, Rpusd1, Mterf3, Phaf1, Mtnap1, Mrm1, Tcf3, Zfp212, Zfp623, Gorasp1,
Zscan22, Mterf1a, Lrwd1, Timm22, Coil, Toe1, Ftsj3, Rabif, Efna4, Taco1, Pank4, Zfp408, Stpg1, Zfy2, P3h4, Btrc, Bcdin3d, Cdca4, Kdm8, Tbl2, Msl2, Zfp574, Pycr2, Mocs3, Arid1a,
Kbtbd6, Gnpda1, Pygo2, Zfp558, Timm29, Rundc1, Zfp768, Dpp9, Prmt6, Tmem177, Ipo13, Tmem101, Rmnd5b, Elmo2, Fdxacb1, Trim35, Nol11, Rexo4, Wdcp, Vps33a, Zfp180, Zbtb12, Nmt1, Exo5, Pars2,
Tyw2, Rab29, Tmem250, Maea, Lars2, Scamp3, Sac3d1, Cog4, Zfp879, Lrrc47, Smug1, Nif3l1, Asb6, Zc3h10, Zkscan4, Adprs, Bcs1l, Zfy1, Tfcp2, Sipa1l3, Tmem216, Zfp661, Slc38a12, Zfp553, Scyl3,
Zfp239, Rps6ka4, Armc5, Zfp142, Hdhd5, Uqcc2, Vangl1, Mterf1b, Nup62, Aars2, Med17, Csk, Clba1, Zfp69, Ercc2, Lyl1, Med20, Mon1a, Abcc10, Zfp646, Tmem201, Fancf, Tmem203, Med18, Cyb561d1,
Zkscan3, Dcaf4, Pwwp2a, Fiz1, Ctcf, Fignl1, Zfp174, Rxylt1, Keap1, Rita1, Ip6k1, Dnajc28, L3mbtl2, Thap11, Naif1, Ube2o, Zbtb3, Wrap53, Kdm4a, Mob3a, Wdr89, Chst10, Spout1, Zswim3, Zkscan5,
Rpa2, Trim68, Inip, Taf6, Scrib, Tmem39b, Polr2d, Kat14, Nhlrc1, Zfp830, Zbtb46, Tti2, Ccdc97, Mmachc, Banp, Pcna, Wdr53, Mtrfr, Orc5, Zfp341, Maneal, Zfp64, Ncoa5, Sirt6, Zfp746,
Mblac2, Zbtb49, Kctd21, Nsun5, Snx11, Trub2, Bloc1s3, Kbtbd7, Tssk6, Slc35b4, Poglut2, Pafah2, Atp13a2, Harbi1, Heatr3, Zfp398, Ints5, Zfp202, Mrfap1, Yars2, Tmem223, Tmem79, Zfp41
